Organism: Homo sapiens
Source: miEAA, NPInter precursor

microRNAs (2):
hsa-mir-6807, hsa-mir-448

microRNA set: NONHSAG022553
